Ectophylla alba: curated Gene Ontology annotations
Source: UniProt-GOA
Evidence codes: ISS sequence or structural similarity

mitochondrial inner membrane (cellular component, GO:0005743)
- MT-ND4L (NADH-ubiquinone oxidoreductase chain 4L): located in, ISS
- MT-CYB (Cytochrome b): located in, ISS

respiratory chain complex I (cellular component, GO:0045271)
- MT-ND4L: part of, ISS

NADH dehydrogenase (ubiquinone) activity (molecular function, GO:0008137)
- MT-ND4L: enables, ISS
